# endoderm development (GO:0007492)

Organism: Danio rerio
Source: FishEnrichr library GO Biological Process 2018
Set type: genes annotated to a Gene Ontology biological process

Genes (34):
acvr1ba ccn2a cdx1b dand5 dusp2 dusp4 dyrk1b eomesa fgf8a foxa2 foxh1 fras1 fscn1a gata5 gna13a gna13b her5 hnf1ba ildr2b lhx1a lsr med12 mixl1 msna mxtx2
nanog pou5f3 s1pr2 sebox sox32 tdgf1 vegfc wnt8a yap1
